Gene set: Allan-Herndon-Dudley syndrome
Species: Homo sapiens
Database: Harmonizome dataset CTD Gene-Disease Associations
Description: An X-linked disease that is caused by mutation in the gene encoding the monocarboxylate transporter-8 which alters the structure and function of the SLC16A2 protein which is then unable to transport the thyroid triiodothyronine (T3) hormone into nerve cells of the developing brain affecting normal brain development resulting in intellectual disability and problems with movement. (Human Disease Ontology, DOID_0050631)
Link: http://ctdbase.org/detail.go?type=disease&acc=MESH:C537047
Set type: disease
Association: gene-disease associations by manual literature curation
Measurement: association by literature curation

Genes (1):
- SLC16A2 (solute carrier family 16 member 2)
